Hypertryptophanemia
Homo sapiens, Human Phenotype Ontology gene annotations

The concentration of tryptophan in the blood circulation is above the upper limit of normal.

Identifier: HP:0500134
Synonyms: Elevated tryptophan concentration; Elevated tryptophan level; Elevated tryptophan level in blood; High blood tryptophan concentration; Increased tryptophan concentration; Increased tryptophan in blood
Parent terms: is a Abnormal circulating tryptophan concentration

Genes with this phenotype in their diseases (1):
- TDO2 (tryptophan 2,3-dioxygenase): Hypertryptophanemia (ORPHA:2224, very frequent); familial hypertryptophanemia (OMIM:600627, 1/1)
